Organism: Caenorhabditis elegans
Source: WormEnrichr library GO Cellular Component AutoRIF
Set type: genes linked to the term through PubMed papers that mention both

Genes (14):
hsf-1, gpa-13, sax-3, unc-51, unc-53, gpa-6, daf-16, dli-1, unc-6, gpa-2, unc-73, gpa-3, odr-3, gpa-5

Set: main axon (GO:0044304)
